# lipid tube

Organism: Macaca mulatta
Source: Gene Ontology annotations
Aspect: cellular component
Evidence codes: IEA electronic annotation

A macromolecular complex that contains a tube of lipid surrounded by a protein coat.

Genes annotated directly (1):
- BIN1 (bridging integrator 1): part of, IEA

Identifier: GO:0060987
Parent terms: is a protein-lipid complex
